# vincristine

Organism: Homo sapiens
Source: DSigDB
Evidence: PubChem bioassay activity

Targets (7):
- AR (androgen receptor): Ratio Potency (uM) 0.0337801 uM; Potency 0.0338 uM
- ESR1 (estrogen receptor 1): Potency 0.0531 uM; ER Potency (uM) 0.0630862 uM
- GMNN (geminin DNA replication inhibitor): Potency 0.2986 uM
- NR1H4 (nuclear receptor subfamily 1 group H member 4)
- SMAD3 (SMAD family member 3): Potency 0.5623 uM
- TDP1 (tyrosyl-DNA phosphodiesterase 1): Potency 0.1259 uM; Potency 0.2371 uM
- VDR (vitamin D receptor)
